# Rubinstein-Taybi syndrome due to EP300 haploinsufficiency ORPHA:353284

Organism: Homo sapiens
Source: Enrichr library Orphanet Augmented 2021
Set type: genes associated with a disease
Resource: http://www.orphadata.org/

Genes (101):
- AFF1 (ALF transcription elongation factor 1)
- ANKHD1 (ankyrin repeat and KH domain containing 1)
- ARID1A (AT-rich interaction domain 1A)
- ARID1B (AT-rich interaction domain 1B)
- ARID2 (AT-rich interaction domain 2)
- ASH1L (ASH1 like histone lysine methyltransferase)
- ASXL2 (ASXL transcriptional regulator 2)
- ATXN7 (ataxin 7)
- BAZ2A (bromodomain adjacent to zinc finger domain 2A)
- BIRC6 (baculoviral IAP repeat containing 6)
- BOD1L1 (biorientation of chromosomes in cell division 1 like 1)
- BPTF (bromodomain PHD finger transcription factor)
- BRD4 (bromodomain containing 4)
- BRWD3 (bromodomain and WD repeat domain containing 3)
- CBL (Cbl proto-oncogene)
- CDK12 (cyclin dependent kinase 12)
- CHD2 (chromodomain helicase DNA binding protein 2)
- CHD8 (chromodomain helicase DNA binding protein 8)
- CREBBP (CREB binding lysine acetyltransferase)
- DDX17 (DEAD-box helicase 17)
- DICER1 (dicer 1, ribonuclease III)
- EMSY (EMSY transcriptional repressor, BRCA2 interacting)
- EP300 (EP300 lysine acetyltransferase)
- EP400 (E1A binding protein p400)
- FAM193A (family with sequence similarity 193 member A)
- GATAD2B (GATA zinc finger domain containing 2B)
- GPATCH8 (G-patch domain containing 8)
- HECTD4 (HECT domain E3 ubiquitin protein ligase 4)
- HELZ (helicase with zinc finger)
- HERC1 (HECT and RLD domain containing E3 ubiquitin protein ligase family member 1)
- HIVEP1 (HIVEP zinc finger 1)
- HTT (huntingtin)
- INO80D (INO80 complex subunit D)
- JMJD1C (jumonji domain containing 1C)
- KANSL1 (KAT8 regulatory NSL complex subunit 1)
- KAT6A (lysine acetyltransferase 6A)
- KAT6B (lysine acetyltransferase 6B)
- KDM2A (lysine demethylase 2A)
- KDM3B (lysine demethylase 3B)
- KMT2A (lysine methyltransferase 2A)
- KMT2C (lysine methyltransferase 2C)
- KMT2D (lysine methyltransferase 2D)
- KMT2E (lysine methyltransferase 2E (inactive))
- LATS1 (large tumor suppressor kinase 1)
- MED12 (mediator complex subunit 12)
- MED13L (mediator complex subunit 13L)
- MYSM1 (Myb like, SWIRM and MPN domains 1)
- NCOA2 (nuclear receptor coactivator 2)
- NCOA6 (nuclear receptor coactivator 6)
- NCOR1 (nuclear receptor corepressor 1)
- NFAT5 (nuclear factor of activated T cells 5)
- NIPBL (NIPBL cohesin loading factor)
- NPIPB4 (nuclear pore complex interacting protein family member B4)
- NPIPB5 (nuclear pore complex interacting protein family member B5)
- NR2C2 (nuclear receptor subfamily 2 group C member 2)
- PDPK2P (3-phosphoinositide dependent protein kinase 2, pseudogene)
- PHF12 (PHD finger protein 12)
- PIKFYVE (phosphoinositide kinase, FYVE-type zinc finger containing)
- POGZ (pogo transposable element derived with ZNF domain)
- POLR2A (RNA polymerase II subunit A)
- PRDM2 (PR/SET domain 2)
- PRR14L (proline rich 14 like)
- PRRC2C (proline rich coiled-coil 2C)
- RBM33 (RNA binding motif protein 33)
- RERE (arginine-glutamic acid dipeptide repeats)
- RFX7 (regulatory factor X7)
- RPRD2 (regulation of nuclear pre-mRNA domain containing 2)
- SCAF4 (SR-related CTD associated factor 4)
- SCAF8 (SR-related CTD associated factor 8)
- SETD1B (SET domain containing 1B, histone lysine methyltransferase)
- SETD2 (SET domain containing 2, histone lysine methyltransferase)
- SETD5 (SET domain containing 5)
- SIK3 (SIK family kinase 3)
- SIN3A (SIN3 transcription regulator family member A)
- SMG1 (SMG1 nonsense mediated mRNA decay associated PI3K related kinase)
- SON (SON DNA and RNA binding protein)
- SOS1 (SOS Ras/Rac guanine nucleotide exchange factor 1)
- SPEN (spen family transcriptional repressor)
- SRCAP (Snf2 related CREBBP activator protein)
- SRRM2 (serine/arginine repetitive matrix 2)
- SZT2 (SZT2 subunit of KICSTOR complex)
- TAF1 (TATA-box binding protein associated factor 1)
- TCF20 (transcription factor 20)
- TET3 (tet methylcytosine dioxygenase 3)
- TMEM131 (transmembrane protein 131)
- TNRC6B (trinucleotide repeat containing adaptor 6B)
- TRAPPC10 (trafficking protein particle complex subunit 10)
- TRRAP (transformation/transcription domain associated protein)
- UBN2 (ubinuclein 2)
- UBR4 (ubiquitin protein ligase E3 component n-recognin 4)
- USF3 (upstream transcription factor family member 3)
- USP34 (ubiquitin specific peptidase 34)
- VPS13B (vacuolar protein sorting 13 homolog B)
- WNK1 (WNK lysine deficient protein kinase 1)
- YLPM1 (YLP motif containing 1)
- ZFC3H1 (zinc finger C3H1-type containing)
- ZNF236 (zinc finger protein 236)
- ZNF318 (zinc finger protein 318)
- ZNF592 (zinc finger protein 592)
- ZNF609 (zinc finger protein 609)
- ZZEF1 (zinc finger ZZ-type and EF-hand domain containing 1)
